zinc D-Ala-D-Ala carboxypeptidase activity
Escherichia coli K-12, Gene Ontology annotations

Catalysis of the cleavage of the D-alanyl-D-alanine bond in (Ac)2-L-lysyl-D-alanyl-D-alanine.

Identifier: GO:0009046
Parent terms: is a metallocarboxypeptidase activity
Aspect: molecular function
Evidence codes: IDA direct assay

Genes annotated directly (1):
- ddpX (D-alanyl-D-alanine dipeptidase): enables, IDA PMID:9751644
